Organism: Escherichia coli K-12
Source: Gene Ontology annotations
Aspect: molecular function
Evidence codes: IPI physical interaction

Genes annotated directly (4):
- tolA (Tol-Pal system protein TolA): enables, IPI with UniProtKB:P80803 PMID:12679333; IPI with UniProtKB:P08083 PMID:15004032; IPI with UniProtKB:P08083 PMID:9680221
- clpX (ATP-dependent Clp protease ATP-binding subunit ClpX): enables, IPI with sspB PMID:14536075
- ompF (outer membrane porin F): enables, IPI with UniProtKB:P00646 PMID:15465872
- rhlB (ATP-dependent RNA helicase RhlB): enables, IPI with rne PMID:15236960

GO term: disordered domain specific binding
Binding to a disordered domain of a protein.
Identifier: GO:0097718
Parent terms: is a protein domain specific binding
